Organism: Homo sapiens
Source: HGNC gene groups

Members (22):
- GAGE1 (G antigen 1)
- GAGE10 (G antigen 10)
- GAGE12B (G antigen 12B)
- GAGE12C (G antigen 12C)
- GAGE12D (G antigen 12D)
- GAGE12E (G antigen 12E)
- GAGE12F (G antigen 12F)
- GAGE12G (G antigen 12G)
- GAGE12H (G antigen 12H)
- GAGE12I (G antigen 12I)
- GAGE12J (G antigen 12J)
- GAGE13 (G antigen 13)
- GAGE2A (G antigen 2A)
- GAGE2B (G antigen 2B)
- GAGE2C (G antigen 2C)
- GAGE2D (G antigen 2D)
- GAGE2E (G antigen 2E)
- GAGE4 (G antigen 4)
- GAGE5 (G antigen 5)
- GAGE6 (G antigen 6)
- GAGE7 (G antigen 7)
- GAGE8 (G antigen 8)

Gene group: GAGE family (GAGE)
Identifier: HGNC group 1845
